# Ctcf (CCCTC-binding factor) (part 1 of 2)

Organism: Mus musculus
Source: RegNetwork

Targets (4158):
Vps13a, Dnal1, Hs3st2, Nes, Rbfox3, mmu-miR-292-3p, 8030443G20Rik, Trim65, mmu-miR-24-3p, Snhg9, Igsf9, Rara, mmu-miR-7a-1-3p, Cd164, Postn, Mir28b, Smap2, Pnisr, Khk, Ftsj1, Rhbdf2, Tor3a, Maf, mmu-miR-203-3p, Ghitm,
Chd3, Snord73a, B4galnt1, mmu-miR-871-3p, Smim45, Stk32a, Tppp3, Hars2, Atp6v1d, Prpf38b, Rimbp3, mmu-miR-9-5p, Cers2, Tmem192, Setd1a, Rps6kc1, Myo5b, Ttc5, Taf1d, Sox2, Ssb, Xrcc1, Mtus2, Bak1, mmu-miR-219-2-3p,
Mbnl3, Dgat1, Bkgd, Bace2, mmu-miR-1843a-5p, Platr5, mmu-miR-295-3p, Tsfm, Slc35g2, Sdk1, Pycr3, Nemf, Cited2, Mir6404, C87198, mmu-miR-5132-5p, Myo1d, Capns1, Fhip2a, A430033K04Rik, Zfp740, Ifnlr1, Fabp5, Fam151b, Rbm4b,
Ccin, Syt13, mmu-miR-149-3p, mmu-miR-29a-3p, Bcl11a, Kdm4a, Chchd2, mmu-miR-291b-3p, Plcg1, Mir5103, Btbd2, Taar2, Vegfa, Fam131b, mmu-miR-449a-5p, Plxna2, Fbxo33, Armc9, Zhx3, Arhgef7, Tpcn2, Matcap2, Arhgap9, Tipin, Tram2,
Top1mt, Pik3r5, Abhd18, Zfp809, Cemip2, Aifm3, Agfg1, mmu-miR-6537-5p, Hmgn5, Wipf2, Idh1, Gimap8, Dlx5, Asic4, mmu-miR-542-5p, Rtn4rl2, 4930590J08Rik, Mir6538, Cfap68, Rpl24, Coro2b, Cyp26a1, Cox7a1, Spmip9, mmu-miR-30e-5p,
Rsf1, mmu-miR-330-3p, Pisd-ps2, Prrc2c, mmu-miR-7a-5p, Hr, Man2c1os, Lrrn3, Inava, mmu-miR-24-2-5p, Srd5a3, Prep, mmu-miR-134-3p, Prkci, C1ql1, mmu-miR-29b-3p, Eif1ad, mmu-miR-875-5p, mmu-miR-185-5p, mmu-miR-217-5p, mmu-miR-3070a-3p, Smoc1, 4930429D17Rik, Snhg8, Tead4,
mmu-miR-380-5p, Gna14, Mir3065, mmu-miR-5627-5p, Cbl, Net1, Slc46a1, Eif4g3, Dlgap5, Map7, Fgd6, Ccdc138, mmu-miR-331-3p, Nit2, Pcdhb11, Prss50, Corin, Apol9b, Tox, Gdf11, Gja3, Rnf214, Samd9l, Snord49b, Ccdc85b,
Psmc6, Aoc2, 2210417A02Rik, Gtf3c5, Pstk, Rbm34, mmu-miR-3080-5p, Limk1, Ankrd68, Gm17762, Asb6, Cyp27a1, Slfn5os, Ark2n, Mrm2, Mir6395, Dmkn, Ccdc121, Camk2g, C5ar1, Pkib, Esco1, Slc44a2, mmu-miR-367-5p, Rbmxl2,
Ncln, Iqub, Lrch1, Mapkbp1, Elk4, Tbx6, mmu-miR-411-3p, Ehd1, mmu-miR-302d-5p, Dctd, Pcnx1, Hjurp, Virma, Sp2, Snai1, Nsd3, Ndor1, Nfatc4, Lrwd1, Pfn3, Tex19.2, Tent5a, Msl2, Dlx2, Alkbh7,
Ncoa1, Dbndd1, mmu-miR-1934-5p, Dnlz, Gda, Gorasp2, mmu-miR-5627-3p, Pigh, Prss32, Ocel1, mmu-miR-471-5p, mmu-miR-23a-5p, Snhg17, Efna5, Flacc1, Erlin2, mmu-miR-582-3p, Sdf2l1, Ghr, Mdn1, Trim63, mmu-miR-669a-3-3p, mmu-miR-18b-3p, Igdcc4, mmu-miR-22-5p,
Dok7, Edar, Sharpin, mmu-miR-1894-5p, Cyb561d2, Dhrs7b, mmu-miR-375-3p, Gchfr, H3c10, Rhoc, Cd9, Mir1904, Wdr18, Tbl2, mmu-miR-3108-5p, 6530402F18Rik, Slc25a38, Kcnip2, Lrrc59, Sox6, Il9r, Appl1, 2210039B01Rik, Padi6, mmu-let-7d-3p,
Atp8b2, Rnf227, Scaf8, Alkbh4, Mir1970, Polr2f, Hrct1, Adipor1, Med11, Ets2, AI854517, Otos, Nf2, Rab11fip4os1, Bcl2l11, Nsfl1c, Phlpp1, H2bc15, Tmem176b, Dock5, Casc3, Ddx55, Vps36, Slc25a22, mmu-let-7i-3p,
H2bc24, Ints1, Slx4, Esrp2, Osr1, Dtx4, Plekho2, Ace, Scara5, Atp8b5, Mtmr1, mmu-miR-1897-3p, Ubr3, C1ql3, mmu-miR-218-5p, Rasgef1c, R3hcc1, Usp34, Erh, mmu-miR-32-3p, Camkk2, Cyp1b1, mmu-miR-375-5p, mmu-miR-295-5p, Smg5,
Emd, Zc3h7a, Arrdc3, Pcdhga3, mmu-miR-344g-5p, Mroh5, Ykt6, Vasp, Cox6a2, Gcnt3, Stkld1, Tecr, Tlk1, Smpdl3b, Meltf, mmu-let-7b-3p, Sh3pxd2a, Bmp6, Phactr3, C1rl, Rnpepl1, Sh3glb1, Mir1898, Hs1bp3, Rint1,
C330022C24Rik, Gle1, Psg19, Abhd12, Adam6b, Rbm27, Clec1b, Dpp8, Rorc, Myo19, H2ac11, mmu-miR-326-3p, Gypa, mmu-miR-194-5p, Stmp1, Mkrn2, Zfp750, Itga10, Kctd3, Ajm1, mmu-miR-130a-3p, Pank4, Rhov, Rnft2, mmu-let-7b-5p,
Tmem132e, Cox14, Pfkm, Nrtn, mmu-miR-467c-3p, mmu-miR-1933-5p, mmu-miR-7b-3p, Ankmy1, mmu-miR-3097-5p, Polr1e, mmu-miR-30c-2-3p, Fam43a, Gm19522, Polr2h, Nlrp10, Zfp239, mmu-miR-684, Amdhd2, Rundc1, mmu-miR-32-5p, Rpp14, Zfp639, Mir6405, B9d2, 4930567J20Rik,
Dennd2c, Myo7a, Med23, Snrnp48, Jph2, Nucleolin, Dnah1, Mir101c, Calr, Efcab10, Gfap, Mir704, mmu-miR-423-5p, Mir1895, BC056474, Crip1, Usp29, Ppp2r3c, Adar, mmu-miR-483-3p, mmu-miR-3087-3p, Ccdc142, Isg20, Rpl23a, F930015N05Rik,
Snhg11, A730056A06Rik, Upk1a, Slc4a9, mmu-miR-879-5p, Sapcd1, mmu-miR-92b-3p, Nemp1, Pip5k1c, Setd6, Elf3, mmu-miR-134-5p, Dhrs4, 2300002M23Rik, Mir5100, Homez, mmu-miR-3078-3p, Mgst3, Fbxl13, 4930579G18Rik, Sema5b, Cxcl12, Gli1, Olfml3, mmu-miR-485-5p,
Myof, Tmem50b, mmu-miR-698-3p, Mir767, Rerg, Fyb2, Ddx27, Lrrc15, Armc1, Kazald1, Npc1, Hmx3, mmu-miR-496a-3p, mmu-miR-140-3p, BC125332, Ddit4, Bcl7c, Gpr160, Gdpd2, Fanca, 2310079G19Rik, Pcdh19, Ppp2cb, Ndufa3, Raet1b,
Myo1c, Cyren, Cep135, Rpl10a, Ndufv2, mmu-miR-328-5p, Cdr2l, Mapk1ip1, Pcdhga12, Bccip, Def6, Flywch2, Aasdhppt, Mxd4, Fam227a, Grhpr, Pex5l, Acot7, Nmt2, 2010204K13Rik, Cabp1, mmu-miR-466i-5p, mmu-miR-195a-3p, Pgam5, Plcb2,
Tor1a, Tor2a, mmu-miR-674-3p, mmu-miR-344-5p, Chd8, mmu-miR-107-5p, Chct1, Vsir, Smim33, Diaph1, mmu-miR-144-5p, Mylip, mmu-miR-206-3p, Rpl36, Gadd45g, Ermardl1, Rex1bd, Gm6623, Sgo1, Cdh26, Cacybp, Aurkaip1, Api5, Parp9, Psd,
Gemin4, Rec114, Myl6, mmu-miR-3062-3p, Agfg2, D330050G23Rik, Dpysl2, Amotl2, Adamts2, Prdx1, Akt1, 0610043K17Rik, Snrpd1, Gdf5, Vps11, Atn1, mmu-miR-497-5p, Csnk1g1, Fxr2, Synpo2l, Fgb, Mir680-2, Rdh14, Mir6386, Cxcr1,
Gon4l, Cep162, Arhgap19, Nr2c1, Dnajc25, Phf20, Chrm1, Hoxb5, mmu-miR-3101-3p, Ep300, Cyp46a1, Gm4952, mmu-miR-19b-2-5p, Ankle2, Prdm9, Foxa3, mmu-miR-135b-5p, Zfp385a, mmu-miR-3068-5p, mmu-miR-291a-5p, Rab37, Aqp6, AA960436, mmu-miR-3086-3p, 3300005D01Rik,
Naa20, Ralgds, Hip1, Mir1936, Dapk1, Cnmd, Sf3a3, Urad, Dusp16, mmu-miR-344d-2-5p, Aire, H2bc26, Mogs, Ctsr, Tulp3, Slurp2, Polr3gl, H2-Q5, Mnt, Mir1902, mmu-miR-192-3p, Slc6a8, mmu-miR-18b-5p, Mark2, Txnrd2,
Robo2, Pip5kl1, Gcsam, Radil, mmu-miR-153-3p, Galt, Depdc7, Cpeb3, Gnasas1, Pinx1, Ocrl, B3gnt1, Hbq1b, Narf, Myc, Cops7a, Tafa2, mmu-miR-211-5p, mmu-miR-193a-5p, Dus1l, Vps13d, mmu-miR-3096a-3p, Or2a57, Elp4, Snord11,
Cnga1, mmu-miR-124-3p, Mei1, Ccdc27, Rnf169, Rpl9, Crtc1, Sh3pxd2b, Thoc6, Hoxa7, Frs3os, Mttp, Fgf14, Ddx18, H2bc3, Mir6362, Gclm, Mir1971, Coq2, Rnf150, Lyrm7, Ppard, Rfx7, Wdtc1, Pdcd2l,
Lrfn4, mmu-miR-3102-3p, Stil, Gm13289, BC049762, Arvcf, Mc3r, 1700018B08Rik, Slc2a13, Frmd6, Nek8, Papss2, Mir6382, C1ql4, Lamc3, Ripor3, Tmem40, Armc5, Txnrd3, Irs1, Mir3966, Stau2, H2az2, Fam124a, mmu-miR-26b-3p,
Cyp20a1, Gopc, Ror1, Tmem92, Tbc1d9b, Decr2, Galp, Man2a2, mmu-miR-669p-5p, Prkg1, Dctn1, mmu-miR-3102-3p.2-3p, Dhrs3, Gck, Extl3, Kxd1, Zfp512b, Lgi4, Mospd3, 9430083A17Rik, Nhlrc1, D030056L22Rik, mmu-miR-345-5p, Rhog, Olfm2,
Drc11, Spock1, Zfp85os, Slc25a5, mmu-miR-137-3p, Pcgf1, Uba1, mmu-miR-466p-5p, Saal1, Crygs, 1700096J18Rik, Wdr41, mmu-miR-186-5p, Mir19a, Sumo2, 2310001H17Rik, Pcif1, Abca17, Esr2, Cd300ld3, Tmem116, Mrm1, Atg101, Nxn, 9530026F06Rik,
Ece1, Gdpd1, Relch, Ncapd3, Ergic3, mmu-miR-1196-5p, Agmat, Dnaaf4, Metap1d, Mab21l3, Ptpn12, Evc2, Rims4, Tpm1, Psen1, BC061237, Sardh, Ttc7b, P2ry4, mmu-miR-330-5p, Dpp6, Rpl7a, Lyst, Rabggta, Mir703,
Dennd2b, mmu-miR-3110-3p, Dapk3, Rps3a1, A630001G21Rik, Atp5pb, Mir760, Mir3470a, Bltp2, Fam178b, mmu-miR-3063-5p, Mir6374, Ppp1r21, Inhba, Thrb, Ccdc88a, Mir3471-1, Cdk5rap1, Mical3, Suox, Snord4a, Mir1938, Cercam, mmu-miR-185-3p, Spta1,
Ruvbl2, Sertad1, B130006D01Rik, Epcip, Itih1, Rnf145, Srrm4, Mir6367, mmu-miR-3065-5p, Cabin1, Slc36a1, Slc7a8, Snhg15, Tmtc2, Adk, Man2b2, Mir496b, Cdkl4, Grpel1, Lgr6, Eif4g1, Adamts17, Tsga10, Snapc2, Tmco1,
Ftl1, Ndufs8, Ring1, Fat4, Zfp36l2, Mir6381, Cs, 1700091H14Rik, mmu-miR-344c-5p, Dnm1, H2-Q10, Mx1, Chkb, Ndufaf4, Mvk, Mir451a, Arhgap22, Dcdc2a, mmu-miR-6392-5p, Kif1b, Tesk1, Fadd, Adgrf3, Pex7, mmu-miR-344d-1-5p,
Dnmt1, Snord93, Erbb3, mmu-miR-196a-5p, Apbb1, Dpf1, Tfdp1, Cpne4, Cavin2, mmu-miR-203-5p, Mrpl12, mmu-miR-6416-5p, S100a8, Tor1b, 5430440P10Rik, Suz12, Lrrc27, mmu-miR-3082-3p, Zbtb22, Zdhhc12, Insyn2b, mmu-miR-880-3p, Ascc1, Camta2, Crls1,
Pcdha10, mmu-miR-29a-5p, Zfp873, Mir5133, Tmem260, Fgfrl1, Tafa5, A730090N16Rik, Mir6388, Mir5124a, Supt5, Gstm6, Zswim7, Ndufaf3, Dnajc9, mmu-miR-3065-3p, Cilk1, Gm13285, Znrf2, Phox2b, mmu-miR-501-5p, Lyl1, Il17f, Pcdha6, Fkbp14,
Irgc, Scube1, Wnt3a, 1810034E14Rik, mmu-miR-496a-5p, Fbxo34, Mybl1, Clcn4, Adcy3, mmu-miR-3109-3p, Dcaf1, Zfp219, Tshr, Ormdl2, Mir6401, Spmip3, Mir133c, Hspb9, BC051142, Kcmf1, Sema7a, mmu-miR-137-5p, Degs1l, Tmem62, BC055004,
mmu-miR-191-5p, Prkag2os1, Chst1, Prss41, Slc9a8, Mir6378, mmu-miR-223-5p, Krtcap2, mmu-miR-5107-3p, Ccr10, B230217O12Rik, Ermardl2, Nkx2-1, mmu-miR-344b-3p, Zbtb4, Mir497, Ccl22, Mir466k, Olfm5, Gm4827, Rn4.5s, Gm15772, Acvr1c, Nus1, Atf2,
Traf2, Zmym6, Dhx34, Arl3, Zmat2, Pgm3, mmu-miR-294-3p, Slc4a3, Rps19, Vta1, Rsu1, Necap2, Mettl13, Polr1a, mmu-miR-3471, Rdh13, Tesk2, Snora43, Nefh, Mir9-2hg, Trim35, Kif26a, Nkain2, Slc7a7, Asic5,
mmu-miR-1957a, Nicn1, Gm12250, Rnd2, mmu-miR-465a-5p, Ankk1, Mir1892, Scap, Slain2, mmu-miR-883a-3p, Zfp280b, mmu-miR-199a-3p, Pxylp1, Gm13283, Megf6, Pstpip2, Snhg20, Fmc1, Doc2g, Pcdha1, Fam220a, Cit, Syn3, Mir6380, Tmem182,
Anapc16, Arf2, Cpd, Exosc5, Tyk2, N4bp2l2, Syne1, A4galt, Chst13, Sncb, mmu-miR-136-5p, Icam1, Rnf17, mmu-miR-3082-5p, Smarcc2, Zfp398, Wiz, Nkx6-1, mmu-miR-487b-5p, Slc35e4, Cpt1a, Abhd11os, Kcnk4, Tubb4b, Alg5,
Pdrg1, Raet1d, mmu-miR-582-5p, Usf2, Chd1l, Adra2b, Gsdma, Cul5, mmu-miR-103-1-5p, Lyrm9, Etd, Zfx, mmu-miR-379-5p, 4732491K20Rik, mmu-miR-146b-3p, Mmp8, Ctcf, Eaf2, Nceh1, Psma3, Pitpnm1, Pick1, mmu-miR-1955-3p, mmu-miR-876-3p, Tspan4,
Fxn, Mrpl40, Tspan6, Mir6237, Stra13, Nrf1, Nsg2, Pcdhb12, Srp9, Mef2d, Arhgap33os, Zfp593os, Mir6410, Ttll1, mmu-miR-466b-5p, Rcan2, Gad1os, Npm1, Ctxn1, Carhsp1, Isoc2b, mmu-let-7c-5p, Abi2, Sox1, Mir145b,
Stag1, Tgfa, Gcn1, 3110070M22Rik, Ern1, Clec2f, mmu-miR-542-3p, Drd1, Idua, Adra2c, mmu-miR-154-3p, Ift46, Ermard, Snora24, Slc23a1, Luc7l, Mir1943, mmu-miR-1933-3p, Pdlim7, mmu-miR-652-3p, Slamf6, Cxxc1, Akirin1, Hscb, Mir6244,
C1rb, Lrrc1, Usp43, Tmem150cos, Atp9a, Foxd1, Polr1c, Med25, Gm13272, Kcna7, Gm10941, Proser1, Nos3, Gpr12, Mepce, Samm50, C030034L19Rik, Adrb2, Ago1, Neu1, mmu-miR-383-5p, Ube2q1, Ccnb1ip1, Cimap1d, Rhod,
mmu-miR-6540-3p, mmu-miR-883a-5p, Polr3a, mmu-miR-344d-3p, Slc75a1, Baz2a, mmu-miR-148a-3p, Ror2, Cox17, Ccdc28a, Mir6403, Tmem167b, Prrg4, Ntng2, Mir5123, Pfkfb3, mmu-miR-181b-5p, Lsr, Zim3, Mir453, mmu-miR-504-5p, Ffar3, Ilf2, Rln3, Ext2,
Hsf1, B3glct, Arid5b, Aldh1a2, Rpp21, Rev1, Pde4a, Spink4, Pcdhb15, mmu-miR-532-3p, Stum, Eya2, Csf2, Snord49a, Grm8, mmu-miR-5615-3p, Epb42, mmu-miR-290-3p, Marf1, C1galt1, Tyw1, Cdk20, Apobec3, mmu-miR-216a-5p, Nono,
Mir669n, Mtdh, Gm13290, Dkk1, Tmem11, Lrrc46, mmu-miR-3087-5p, Ccdc82, mmu-miR-152-5p, Brk1, Akr1c12, Pacsin2, Ttc34, Aacs, Mir694, mmu-miR-3060-5p, Snhg7, Bbs1, Shroom1, Anxa1, Tmem127, Lpxn, Rfc1, Pdk2, Mir24-2,
Ccdc42, Ier3ip1, Slc17a6, Ntn3, Rita1, Ccdc88c, C2cd5, Tex261, Psmd1, BC046404, Adam10, Tdrd12, Wdr5, Fut2, Asic2, Kcnc1, Mir1896, Rtbdn, Fbxo9, Cnih1, Mir6352, Myh14, Cux2, Tmem141, mmu-miR-504-3p,
Ddb2, Hic1, Ggt5, mmu-miR-138-5p, mmu-miR-299a-3p, Fgf13, Spc24, mmu-miR-5132-3p, mmu-miR-449b, Fmnl3, Mir18, Fkbp10, Uqcrfs1, mmu-miR-328-3p, Adam8, Abr, Nt5c3, Gpr150, Plb1, mmu-miR-463-3p, Dennd5a, Cenps, mmu-let-7a-5p, Tgfb1, H2bc11,
Tmem51os1, mmu-miR-760-3p, Gtf2h2, Peg13, Glipr1l1, Elovl2, Dusp3, Popdc1, Cacna1e, Pprc1, Snx18, mmu-miR-148b-3p, Marveld1, Vav2, Phactr4, Bloc1s2, mmu-miR-668-3p, Mir3960, Ccdc71l, Zfp1004, Rae1, Gga1, Emilin2, Dnm1l, mmu-miR-3081-3p,
mmu-miR-9-3p, AI314831, Gigyf1, Nr2f2, Eef2kmt, 6720483E21Rik, Adam19, Rps29, Fabp12, mmu-miR-302b-3p, Cpne2, Nek3, mmu-miR-1188-3p, Hexim1, Uggt2, Gata3un, mmu-miR-125a-3p, 6430584L05Rik, mmu-miR-17-5p, Tgfb1i1, Tsc1, Fitm2, Atp5po, Ypel5, Snord42b,
mmu-miR-20b-3p, Atp2c2, 1700069L16Rik, Llgl1, Tmem8b, Pidd1, mmu-miR-465a-3p, Glis2, Fhdc1, Prrc2b, Mir6356, Scn5a, 9230112J17Rik, mmu-miR-25-3p, Hoxa10, mmu-miR-181a-5p, Fam133b, Slc22a23, Ssbp4, Ftx, Gja1, Rarres1, Myo1h, Slc17a7, Ccdc182,
Crym, Mir467f, Fthl17b, Slc37a1, Relt, mmu-miR-1251-5p, Ppp1r10, Nrxn2, Ros1, Cenatac, Kcnma1, Pde4c, Tsen2, Patj, 1700001F09Rik, Matcap1, Ajap1, mmu-miR-135a-1-3p, Matn4, mmu-miR-615-5p, Polr2j, Dll1, Birc7, Med22, mmu-miR-3544-5p,
2410003L11Rik, Ankrd46, Rspo1, Hdac1, 1700030J22Rik, Pid1, Tle3, Strn4, mmu-miR-467e-5p, Golm1, Tfap2b, Miat, Det1, Pih1d1, Mir1901, Prdx6, Spsb1, Kcnj6, Tsr1, Gm3086, Glod5, Mis18bp1, Atp8b1, Vmn2r29, mmu-miR-425-5p,
Myoz1, Ift70a1, Mir690, Mir1942, Akap17b, Gm3020, Utp6, B3galt6, Jph3, mmu-miR-468-5p, Mir3965, Haus5, Naa35, Uqcrc1, mmu-miR-146a-5p, Dysf, mmu-miR-493-3p, Trip6, LOC100861615, Mir3096b, Mir707, Ube2l3, Znhit3, Nr4a3, Slc44a3,
Cib3, Mir713, Cilp2, Zfp1005, Eef2k, Prkaca, Cpeb1, Ms4a10, Gadd45b, Miip, Kit, Sin3a, Tfb1m, Mycl, 6030469F06Rik, Sytl3, Mir17, Tanc2, Rai1, Ppfibp2, Plxnc1, Smagp, Pvalb, Mir6396, Mmrn2,
Rhob, Sh3glb2, Fcamr, mmu-miR-147-3p, mmu-miR-18a-5p, Prrc2a, Fermt3, Pcdhb16, 2810404M03Rik, Phrf1, Slc22a7, Naa50, Zfpm1, Cby1, mmu-miR-219-1-3p, Rtf2, mmu-miR-196a-1-3p, Bcl11b, Etf1, Lancl3, Apba1, Adra2a, Haao, Neurl1a, D5Ertd605e,
Svopl, Ttll5, Trip10, Prpf18, Elf4, Pmvk, Spc25, Slc25a35, Rfc4, Ebf4, Cdk3, mmu-miR-669k-3p, Gm4894, Cd200, Zyx, Nle1, Defb29, Brf1, Ypel1, mmu-miR-148b-5p, mmu-miR-344d-3-5p, Macrod1, Mettl27, Idh3g, mmu-miR-465c-5p,
Rps4x, Atp2a1, mmu-miR-1188-5p, Mxd1, Hcfc1r1, mmu-miR-741-5p, mmu-miR-106a-5p, BC024659, mmu-miR-335-5p, Htr1a, Wdr54, BC003331, Vcf2, Ybx2, Zc3h15, Hepacam2, Rps10, Grin2b, Mfsd6l, Mir2861, Mta1, Slc23a4, Prr14, 2410018L13Rik, Pkd1,
mmu-miR-3070a-5p, LOC433944, Gtpbp10, BC024582, Fancl, Bicd2, Psmb5, Taf1c, mmu-miR-3084-5p, P4hb, Dtymk, U2af1, mmu-miR-467a-3p, Sec14l4, Ankrd27, Igfbp4, Phf12, Pop7, Tfap2c, mmu-miR-199a-5p, mmu-miR-192-5p, Cdk14, Smad5, mmu-miR-3061-3p, Il11ra1,
Ufsp2, mmu-miR-344f-3p, Mir687, mmu-miR-1964-5p, mmu-miR-362-5p, Cstdc2, Mir684-1, Nup85, Egfem1, Sgpl1, Aftph, Ubtd2, Irak1bp1, Kmt5a, mmu-miR-3060-3p, Map2k7, Erap1, Znrf1, Muc1, Mark3, Septin9, Cpsf1, Mybpc3, Prkrip1, Arhgap35,
Mapk3, Fmn1, Bcas1os2, mmu-miR-135b-3p, Fbxl8, Pcdha7, Tlr3, Scn8a, Gpr142, Bola2, Disp3, mmu-miR-671-5p, Mir5126, Khdc4, Galr3, Chad, Lrrc36, Cebpb, Slc4a2, Kcng2, Mir6397, Tmc5, Mir6360, Mrpl28, Lpcat4,
Dmwd, Mir1935, Rnf26, Sohlh1, Cyp1a1, mmu-miR-301b-5p, Crbn, Mir467h, mmu-miR-3084-3p, Mir1960, mmu-miR-216b-5p, Endov, Nbn, mmu-miR-135a-5p, mmu-miR-181b-1-3p, Ldlrad2, Mir3963, Saxo4, Scarb2, Cfap90, Raet1e, mmu-miR-181b-2-3p, Twsg1, Rasa4, Ifnz,
mmu-miR-190a-5p, mmu-miR-764-3p, Tmem132d, Efnb1, Snrpe, Ccdc102a, Hectd3, Sco2, Plagl1, Hoxc8, Rab11fip4, mmu-miR-6537-3p, G530011O06Rik, LOC626082, Cnp, Ap1b1, Ppa2, Gucy1a2, Sftpa1, Ctcflos, Copg1, Rad51d, Ndufb10, Mir669j, Nkx2-2,
Tpd52l1, mmu-miR-698-5p, Spred1, Dnajc22, mmu-let-7i-5p, A730008H23Rik, mmu-miR-5626-3p, Fkbp2, 1700109G15Rik, mmu-miR-1912-3p, Gpatch3, Ramac, Sema3g, Irak3, mmu-miR-216a-3p, Mrpl45, Ints15, H2-L, mmu-miR-669a-5p, mmu-miR-381-3p, Sergef, Clpp, Tox4, Mir763, Cdkn2c,
Ethe1, Glrx5, Nhp2, Lemd1, Gbp5, Pmpcb, Snx32, Clasrp, Mest, mmu-miR-3102-5p, Mtfp1, Taf3, Trex1, Sars2, Celsr1, Rasl2-9, Camta1, Rgs20, Zfp335, Sh3gl1, Usp47, Mir466i, H2ac7, Polr1d, mmu-miR-544-3p,
Snupn, Dand5, Dtx2, Tm7sf2, Sinhcaf, Mtus1, mmu-miR-154-5p, mmu-miR-92a-2-5p, Ggct, Pcdha4b, Phyh, Plk4, Pcdhb7, Dph1, Hes5, Mex3b, Katnbl1, Ptprr, Cdh23, Mir599, Xylt2, Pcsk1n, Trappc13, Rnf215, Msantd1,
mmu-miR-300-3p, 2810442N19Rik, Tmed4, mmu-miR-652-5p, Ssh2, mmu-miR-1231-3p, Mettl17, C230024C17Rik, Nudt17, Atmin, Thtpa, Btnl10, Sphk1, Ddx19a, Gsn, Hdhd3, Mir6539, mmu-miR-871-5p, Gm4890, mmu-miR-344g-3p, Ppp5c, Htra2, Mien1, Bnip3l, mmu-miR-465b-3p,
Tns2, Snord83b, Dusp23, Rnf216, Zfp689, Sorbs1, 1700054A03Rik, mmu-miR-742-5p, mmu-miR-1943-3p, Ilf3, Trappc6a, Slc43a2, Gstm1, Fen1, Cnppd1, Khdrbs3, Mcc, Mir6394, Trim2, Slc4a4, Brd7, Mir3967, Enpp5, Dnajc6, Mslnl,
Slc22a14, Mylpf, Cox5a, Rcc1, Gm10814, Endog, Mir6359, Pakap, Elovl1, Sik1, Mtrf1l, Sfmbt2, Zfp619, Mir669g, Frem2, Hoxd8, mmu-miR-30e-3p, Gm20199, Il12rb1, Spsb4, Mapda, Frat2, Arhgef16, Gins4, Cldn11,
Acot11, 4930562F07Rik, Ppfia4, Mir6411, mmu-miR-93-5p, Tex19.1, Nr3c1, Mir187, Plekha8, 4930481A15Rik, Mir378c, Tmem198, Ccdc177, Dlg1, Nol9, Zc3h14, Tmem150b, mmu-miR-5129-5p, Scpep1os, Nfkbia, Mir1899, 4930564D02Rik, Mir6240, Fkbp8, Klhl21,
H4c11, mmu-miR-3086-5p, Klhl30, mmu-miR-1839-3p, Dcaf17, Mir5122, Mir147, Gm13278, Il1r1, Ccdc183, Dynlt5, Lyset, Ppp1r8, Ranbp3l, Ankrd53, Gemin8, Golgb1, Rexo1, Grik3, 9530026P05Rik, Syt11, Pcyt1a, Sufu, Rab3gap2, Zfp628,
mmu-miR-146a-3p, Epha6, Myo1b, Rnf10, mmu-miR-204-5p, Ttc12, mmu-miR-5620-5p, Tpst1, Slc9a4, Taok2, Senp5, Rab3ip, Atp7a, Lpcat3, Irf2, Smc3, Meg3, Mir3961, Ppp1r36, Gal3st3, mmu-miR-223-3p, Stxbp3a, Rhox10, mmu-miR-20a-5p, Dnmbp,
Or51d1, Grin2a, Mir6343, Pianp, 4833439L19Rik, P3h1, Pkn3, H2ac4, Raver2, 9030624G23Rik, Aldoart2, Izumo2, Topaz1, St6galnac6, H2bc4, Hdac10, 5430405H02Rik, Clptm1, Csmd1, Vps35l, Asb4, mmu-miR-876-5p, mmu-miR-1843a-3p, Atxn3, Abl1,
Garem2, Ablim3, Chuk, Dlg4, Rnf41, P3h4, Mir1961, Pcdha5, Mir1893, C1qtnf12, Tpm2, Map3k15, Traf5, 4931408D14Rik, Ydjc, Gm2011, Rimbp2, Ccnjl, mmu-miR-1955-5p, 2410004B18Rik, Dock3, Maged1, Abcc8, Pak1ip1, mmu-miR-3074-5p,
H2bc12, Pcdhb18, Calca, Ppif, B3gnt8, Fibcd1, Rusc2, Tepsin, Elmo1, Nln, Efna1, Atp11b, Mir1894, mmu-miR-150-5p, Kcnh4, Igsf11, Rapgef1, mmu-miR-764-5p, Arl4c, Slit3, Amh, Hcn3, Adam15, Mir6414, Spint2,
Dennd2a, Mir466q, 1700034H15Rik, mmu-miR-130b-3p, Uba3, Smkr1-ps, Foxs1, Rbm14, Ca14, Scand1, Zbtb2, Ephb1, Psg16, Pkd1l3, Pcdh1, Scd3, mmu-miR-301a-3p, Pdlim2, H2bc23, Slc25a34, Mir1192, Atad5, Tmem248, P3r3urf, Apex2,
mmu-miR-107-3p, Hddc3, Nherf1, Mir5118, mmu-miR-219-5p, Ly6g6d, Cerox1, Chmp1a, mmu-miR-187-5p, mmu-miR-291b-5p, Calhm5, mmu-miR-3061-5p, mmu-miR-3544-3p, Cd164l2, Icosl, Rpl38, Defb22, Hal, U2af2, Fsd2, Gphr, Arhgap30, 3200001D21Rik, Tgm5, Ltbp2,
Pdik1l, Map3k12, Ly6f, Tcerg1, Bbs10, Lat2, Atp23, Tmem134, 5730507C01Rik, mmu-miR-23a-3p, Snord42a, mmu-let-7e-3p, Klc3, Pebp4, Or52i2, mmu-miR-3074-2-3p, 2310008N11Rik, Eif2b5, mmu-miR-324-5p, mmu-miR-302a-3p, Qdpr, Mir682, Mir3964, Adm, mmu-miR-3068-3p,
Pcdha8, Nucks1, 1700030C10Rik, Nherf2, Rptor, Cyb561d1, Cnr2, Memo1, Rbm48, Triobp, Tspan11, Tmem220, 9330175M20Rik, Rgsl1, Zc3h10, Mrps2, Mir1905, Pttg1ip2, mmu-miR-186-3p, Fndc5, Lysmd1, Ahcyl2, mmu-miR-27a-5p, mmu-miR-880-5p, Fignl2,
3000002C10Rik, Tubgcp6, Med4, mmu-miR-1966-3p, Mir5135, Gp5, Prr5, mmu-let-7d-5p, H2-Q9, Isl1, Spata31d1a, Cbln1, Mir370, Tuba4a, Galnt14, Sptbn1, Ptpn7, Rtl9, Bcl2l15, Fgfr2, Trhde, Mir6357, mmu-miR-345-3p, Zbtb48, Yju2,
Ephb6, Grpr, Abcc10, mmu-miR-3062-5p, Abhd8, Thra, Hoxb8, mmu-miR-742-3p, Trarg1, Lcn12, Adprs, Fahd1, Dync1li2, Kcnk6, Agt, Epb41l4b, mmu-miR-450a-2-3p, Glod4, Bcap31, H2bc14, Zfp865, Snord58b, Hif1an, Pip5k1a, Apoe,
Pcp4, mmu-miR-299b-3p, Spata6l, mmu-miR-363-3p, Nat8f1, Tonsl, Pisd-ps1, Asap2, Hoxc5, Ipo9, Sgf29, Srpk2, Upf2, Dtnbp1, Ppip5k1, Mst1r, Camk1d, Tmem150a, H2-K2, A630023A22Rik, Dcakd, Tuba1c, Mir330, mmu-miR-152-3p, mmu-miR-224-3p
